GO term: intracellular manganese ion homeostasis
Species: Bos taurus
Database: Gene Ontology annotations
Description: A homeostatic process involved in the maintenance of a steady state level of manganese ions within a cell.
Identifier: GO:0030026
Synonyms: cellular manganese ion homeostasis
Parent terms: is a intracellular monoatomic cation homeostasis; is a manganese ion homeostasis
Aspect: biological process
Evidence codes: IBA biological aspect of ancestor; IEA electronic annotation; ISS sequence or structural similarity

Genes annotated directly (6):
- ATP2C1 (ATPase secretory pathway Ca2+ transporting 1): involved in, ISS
- LOC112441543 (natural resistance-associated macrophage protein 2-like): involved in, IBA
- SLC11A1 (solute carrier family 11 member 1): involved in, IBA
- SLC11A2 (solute carrier family 11 member 2): involved in, IBA
- SLC30A10 (solute carrier family 30 member 10): involved in, IEA
- SLC39A8 (solute carrier family 39 member 8): involved in, IEA
